Curated Gene Ontology annotations of one organism
Evidence codes: EXP inferred from experiment; IDA direct assay

extracellular region (cellular component, GO:0005576)
- lodA (L-lysine 6-oxidase): located in, IDA PMID:20025674

D-lyxose ketol-isomerase activity (molecular function, GO:0047828)
- Marme_2490 (D-mannose isomerase): enables, EXP PMID:29107017

L-lysine 6-oxidase activity (molecular function, GO:0033736)
- lodA: enables, IDA PMID:17030025

mannose isomerase activity (molecular function, GO:0050089)
- Marme_2490: enables, EXP PMID:29107017

killing of cells of another organism (biological process, GO:0031640)
- lodA: involved in, IDA PMID:18502869

negative regulation of single-species biofilm formation (biological process, GO:1900191)
- lodA: involved in, IDA PMID:18502869

Organism: Marinomonas mediterranea MMB-1
